# type B pancreatic cell differentiation

Organism: Bos taurus
Source: Gene Ontology annotations
Aspect: biological process
Evidence codes: IBA biological aspect of ancestor; IEA electronic annotation; ISS sequence or structural similarity

The process in which relatively unspecialized cells acquire specialized structural and/or functional features of a type B pancreatic cell. A type B pancreatic cell is a cell located towards center of the islets of Langerhans that secretes insulin.

Genes annotated directly (6):
- INSM1 (INSM transcriptional repressor 1): involved in, ISS
- MNX1 (motor neuron and pancreas homeobox 1): involved in, IBA
- PAX4 (paired box 4): involved in, IEA
- PAX6 (paired box 6): involved in, IBA
- PDX1 (pancreatic and duodenal homeobox 1): involved in, IBA; IEA
- RFX6 (regulatory factor X6): involved in, IEA

Further genes annotated to more specific terms (7):
DLL1, BMP5, MIR541, CDH2, BMP6, BMP4, PDPK1

Identifier: GO:0003309
Synonyms: pancreatic B cell differentiation; pancreatic beta cell differentiation
Parent terms: is a enteroendocrine cell differentiation; part of endocrine pancreas development
Child terms with annotated genes: type B pancreatic cell development (7)
